GOBP_PLASMA_CELL_DIFFERENTIATION
Mus musculus, MSigDB 2026.2.Mm, GO biological process

plasma cell differentiation

Exact source: GO:0002317

Members (14):
- Cmtm7 (CKLF-like MARVEL transmembrane domain containing 7)
- Ddrgk1 (DDRGK domain containing 1)
- Enpp1 (ectonucleotide pyrophosphatase/phosphodiesterase 1)
- Il10 (interleukin 10)
- Il2 (interleukin 2)
- Itm2a (integral membrane protein 2A)
- Jmjd1c (jumonji domain containing 1C)
- Lgals1 (lectin, galactose binding, soluble 1)
- Lgals8 (lectin, galactose binding, soluble 8)
- Lilrb4a (leukocyte immunoglobulin-like receptor, subfamily B, member 4A)
- Nfkbiz (nuclear factor of kappa light polypeptide gene enhancer in B cells inhibitor, zeta)
- Nkx2-3 (NK2 homeobox 3)
- Stat3 (signal transducer and activator of transcription 3)
- Xbp1 (X-box binding protein 1)
